Organism: Homo sapiens
Source: Harmonizome dataset GeneSigDB Published Gene Signatures
Set type: PubMedID
Association: gene-PubMedID associations by PubMedID of publication reporting gene signature
Measurement: association by data aggregation

Genes (35):
- MIR103A1 (microRNA 103a-1)
- MIR106A (microRNA 106a)
- MIR107 (microRNA 107)
- MIR130A (microRNA 130a)
- MIR134 (microRNA 134)
- MIR146A (microRNA 146a)
- MIR16-1 (microRNA 16-1)
- MIR17 (microRNA 17)
- MIR18A (microRNA 18a)
- MIR191 (microRNA 191)
- MIR195 (microRNA 195)
- MIR20B (microRNA 20b)
- MIR215 (microRNA 215)
- MIR25 (microRNA 25)
- MIR26B (microRNA 26b)
- MIR29B1 (microRNA 29b-1)
- MIR302C (microRNA 302c)
- MIR34A (microRNA 34a)
- MIR34C (microRNA 34c)
- MIR491 (microRNA 491)
- MIR502 (microRNA 502)
- MIR513A1 (microRNA 513a-1)
- MIR557 (microRNA 557)
- MIR564 (microRNA 564)
- MIR574 (microRNA 574)
- MIR638 (microRNA 638)
- MIR658 (microRNA 658)
- MIR663A (microRNA 663a)
- MIR92B (microRNA 92b)
- MIR93 (microRNA 93)
- MIRLET7A1 (microRNA let-7a-1)
- MIRLET7D (microRNA let-7d)
- MIRLET7E (microRNA let-7e)
- MIRLET7G (microRNA let-7g)
- MIRLET7I (microRNA let-7i)

Set: 20068076-SuppTable11b
Study: PMID:20068076
Link: http://genesigdb.org/genesigdb/signaturedetail.jsp?signatureId=20068076-SuppTable11b
